# Diamond-Blackfan anemia 5

Organism: Mus musculus
Source: Alliance of Genome Resources disease annotations
Evidence codes: IEA electronic annotation

A Diamond-Blackfan anemia that has material basis in heterozygous mutation in the RPL35A gene on chromosome 3q29.

Associated genes (1):
- Rpl35a (ribosomal protein L35A): implicated via orthology, IEA based on RPL35A (Hsa)

Identifier: DOID:0111883
Synonyms: DBA5; RPL35A-RELATED CONDITION; RPL35A-related Diamond-Blackfan anemia
Parent terms: is a autosomal dominant disease; is a Diamond-Blackfan anemia
